PMC4487811-mmc2.xlsx-siMM Enriched geneLists-Occupancy Pattern Genes Lists That Are Enriched With Up Down Regulated Genes
Homo sapiens, Enrichr library Rummagene signatures

Study: PMC4487811
Set type: gene sets mined from supplementary tables of open-access papers
Resource: https://rummagene.com/

Labelled up (340):
ADA ADAMTS15 ADCY7 ADGRG5 AKNA AKR1A1 ANK2 ANKDD1A ANKRD13D ANKRD44 ARHGEF2 ARID3A ARMH3 ARRB1 ARRDC2 ASAP1 ATP10D ATP2A2 BIN1 BRI3BP BTG2 CABLES1 CACNA1C CALR CAMK2G
CAMTA1 CBFA2T3 CCDC71 CCND3 CD300A CD33 CD34 CD44 CD79A CDK6 CEBPE CELF2 CEP68 CHST11 CIITA CLEC4E CLIP2 COL23A1 COPB1 COX4I1 CRACD CREB3L1 CSF1R CTNND1 CUEDC1
CUL2 CUX1 CXCR3 CYB561 CYTH1 CYTH4 DAD1 DAP DAZAP2 DCTN4 DDIT4 DENND3 DGKG DHTKD1 DISC1 DMWD DNAJA2 DNAJC5B DNM2 DPH3 DPH3P1 DRC7 DUSP10 DUSP22 DUSP4
DUSP5 DUSP6 DYRK1A ECE1 EEPD1 EFHD2 EFNB2 EMILIN1 EMILIN2 EPC2 FAM53B FAM78A FCHSD2 FMNL1 FMNL3 FNDC3B FOXN3 FOXP1 GALNT2 GALNT6 GATD3 GNA12 GNA15 GNAI2 GNB5
GNG2 GPR135 GRAMD4 GRB2 GSN H6PD HCST HENMT1 HES1 HHEX HIP1 HIPK2 HIVEP1 HIVEP3 HK2 HM13 HNRNPF HOPX HPCAL1 HS3ST1 HSH2D ID2 IFNGR1 IGF1R IGFBP7
IKZF1 IL17RA INPP4A INPP5A IRS2 ITPKB ITPR1 ITPRIP JARID2 JMJD6 KAT6B KCNIP1 KCTD6 KIF5B KLF7 KLHDC4 LAPTM5 LCP2 LCTL LHX6 LIN9 LMAN2 LMO2 LPAR1 LYST
MACC1 MACROH2A1 MAP1LC3B MAP1LC3B2 MBP MED12L MGAT4A MMP28 MOB3A MPPE1 MRPL36 MTHFD1L MTSS1 MVK MXI1 MYB MYH9 MYO18A MYO1G MYO9B MYOM1 NANS NCF1 NCF1B NCF1C
NCK2 NCOR2 NEK4 NEK6 NFATC3 NFE2 NFKBID NMUR1 NUDT5 OAF OLFML2A OLIG1 PAG1 PALD1 PARD3 PARL PCMTD1 PCNX2 PCSK6 PCYT1A PFKFB3 PHC2 PIGV PIK3AP1 PIK3C2B
PIK3CD PITPNC1 PITPNM2 PKIB PLCG2 PLCH1 PLEC PLEK PLEKHA2 PLEKHO1 PLPP3 PLXNC1 PPARD PPCDC PPIF PPM1B PPM1F PPP1R27 PPP1R9B PRAM1 PRKCA PRR5L PSTPIP1 PTK2 PTK2B
PTPRE PXN RAB37 RALGDS RAP2B RAPGEF1 RASAL3 RELCH RESF1 RET RFX2 RGS10 RGS19 RHBDF2 RIN3 RNF130 RNF19B RNLS RPS6KA1 RPS9 RUMY1 RUMY2 RUMY3 RUMY4 RUNX1
RUNX3 SAXO6 SCAMP2 SCFD2 SCUBE1 SDE2 SFMBT2 SH2B3 SH3PXD2A SH3RF3 SIGLEC14 SIGLEC5 SIGLEC6 SIK3 SIRPB1 SIRPG SKI SLA SLBP SLC25A10 SLC38A12 SLC39A13 SLC45A4 SLC66A1 SLC9A1
SLCO5A1 SMAGP SORL1 SPIN1 SPTBN1 ST18 ST3GAL1 ST3GAL4 ST6GAL1 STK10 STK24 STOM STXBP5 SUFU SYT15 SYT15B TAPBPL TBC1D14 TBC1D16 TBC1D7 TBKBP1 TEC TFAP2E TK2 TNFRSF1A
TNFSF10 TNFSF8 TNRC18 TP53I11 TPM4 TRAF1 TRIM8 TRPM2 TSKU TTC7A TXNRD2 TYROBP UBA7 UBASH3B UBTD1 UCK2 UHRF1 USP20 VSIR WAPL WDR26 WT1 XRCC1 ZCCHC14 ZCCHC24
ZDHHC14 ZFAT ZFP36L1 ZFP36L2 ZMIZ1 ZNF445 ZNF706 ZNF710 ZNRF1 ZNRF3 ZSCAN20 ZSCAN5A ZSCAN5B ZSCAN5C ZSCAN5DP
